Disease: Oculocutaneous Albinism Type I, Temperature-Sensitive
Species: Homo sapiens
Database: Rat Genome Database disease ontology annotations
Identifier: DOID:9005389
Synonyms: OCA1TS
Parent terms: is a Nonsyndromic Oculocutaneous Albinism
Child terms with annotated genes: oculocutaneous albinism type IA (1); oculocutaneous albinism type IB (2)
Evidence codes: IAGP association of genotype and phenotype

Genes annotated directly (1):
- TYR (tyrosinase): IAGP from ClinVar; IAGP from ClinVar PMID:10823941; IAGP from ClinVar PMID:10987646; 16 more

Further genes annotated to more specific terms (1):
ZDHHC15
